Organism: Xenopus tropicalis
Source: Gene Ontology annotations
Aspect: biological process
Evidence codes: IBA biological aspect of ancestor

Genes annotated directly (2):
- sec13 (SEC13 homolog, nuclear pore and COPII coat complex component): involved in, IBA
- tecpr2 (tectonin beta-propeller repeat containing 2): involved in, IBA

GO term: obsolete protein exit from endoplasmic reticulum
OBSOLETE. The directed movement of proteins from the endoplasmic reticulum.
Identifier: GO:0032527
